# ZNF256

Organism: Homo sapiens
Source: miEAA, miRTarBase mature

microRNAs (31):
- hsa-let-7a-3p
- hsa-let-7b-3p
- hsa-let-7e-5p
- hsa-let-7f-1-3p
- hsa-let-7f-2-3p
- hsa-miR-1185-1-3p
- hsa-miR-1185-2-3p
- hsa-miR-1261
- hsa-miR-1285-5p
- hsa-miR-186-5p
- hsa-miR-188-3p
- hsa-miR-203a-5p
- hsa-miR-224-3p
- hsa-miR-299-5p
- hsa-miR-3133
- hsa-miR-3167
- hsa-miR-3185
- hsa-miR-367-5p
- hsa-miR-4325
- hsa-miR-4509
- hsa-miR-4694-3p
- hsa-miR-4695-3p
- hsa-miR-4789-5p
- hsa-miR-522-3p
- hsa-miR-541-5p
- hsa-miR-577
- hsa-miR-628-5p
- hsa-miR-6500-3p
- hsa-miR-744-5p
- hsa-miR-876-5p
- hsa-miR-98-3p
